nhr-25 (Nuclear hormone receptor family member nhr-25)
Caenorhabditis elegans, TransmiR v3, ChIP-seq

Level 1: binding at a predicted promoter (18):
cel-mir-8210 cel-mir-4929 cel-mir-239a cel-mir-354 cel-mir-52 cel-mir-246 cel-mir-8186-1 cel-mir-1830 cel-mir-356a cel-mir-74 cel-mir-73 cel-mir-2216 cel-mir-5595 cel-mir-243 cel-mir-2221 cel-mir-5549 cel-mir-60 cel-mir-249

Level 2: binding at a promoter supported by high-throughput data (11):
cel-let-7, cel-mir-2215, cel-mir-229, cel-mir-47, cel-mir-54, cel-mir-55, cel-mir-56, cel-mir-64, cel-mir-65, cel-mir-66, cel-mir-8186-2
